Disease: vitiligo
Species: Homo sapiens
Database: Alliance of Genome Resources disease annotations
Description: An autoimmune disease that causes depigmentation of patches of skin resulting from loss of function or death of melanoctyes.
Identifier: DOID:12306
Synonyms: SLEV1; vitiligo-related systemic lupus erythematosus; VTLG
Parent terms: is a autoimmune disease of skin and connective tissue; is a Hypopigmentation
Child terms with annotated genes: hereditary spastic paraplegia 23 (1)
Evidence codes: IAGP association of genotype and phenotype; IDA direct assay; IEA electronic annotation; IEP expression pattern; IMP mutant phenotype

Associated genes (30):
- ESR1 (estrogen receptor 1): implicated, IAGP PMID:15381239
- IL1A (interleukin 1 alpha): marker, IEP PMID:16911396
- TYR (tyrosinase): implicated, IDA PMID:8697641; IDA PMID:22834951
- TGFB1 (transforming growth factor beta 1): marker, IEP PMID:22342018
- PSMB9 (proteasome 20S subunit beta 9): implicated, IAGP PMID:14551602
- MBL2 (mannose binding lectin 2): implicated, IAGP PMID:17337399
- CAT (catalase): implicated, IAGP PMID:20613769 | marker, IEP PMID:19439879
- MYG1 (MYG1 exonuclease): implicated via orthology, IEA based on MYG1 (Sce)
- HSPA1A (heat shock protein family A (Hsp70) member 1A): implicated, IMP PMID:23447019
- NCSTN (nicastrin): implicated via orthology, IEA based on ncstn (Dre)
- NLRP1 (NLR family pyrin domain containing 1): implicated, IAGP
- IL4 (interleukin 4): marker, IEP PMID:22342018
- TLR2 (toll like receptor 2): implicated, IAGP PMID:22429552
- IL13 (interleukin 13): marker, IEP PMID:23680073
- VDR (vitamin D receptor): implicated, IAGP PMID:22738935; IAGP PMID:22762534
- TNF (tumor necrosis factor): marker, IEP PMID:16911396
- PTPN22 (protein tyrosine phosphatase non-receptor type 22): implicated, IAGP PMID:16015369; IAGP PMID:18426414
- HLA-DQB1 (major histocompatibility complex, class II, DQ beta 1): implicated, IAGP PMID:16420246; IAGP PMID:9653015
- CTLA4 (cytotoxic T-lymphocyte associated protein 4): implicated, IAGP PMID:21794098; IAGP PMID:19129082; IAGP PMID:15649153
- HGF (hepatocyte growth factor): implicated, IMP PMID:16117796
- TLR4 (toll like receptor 4): implicated, IAGP PMID:22429552
- SOD2 (superoxide dismutase 2): implicated, IAGP PMID:24036105
- HLA-DRB1 (major histocompatibility complex, class II, DR beta 1): implicated, IAGP PMID:16420246; IAGP PMID:9653015
- FOXD3 (forkhead box D3): implicated, IAGP
- IFNG (interferon gamma): implicated, IAGP PMID:23777204
- C4A (complement C4A (Chido/Rodgers blood group)): implicated, IAGP PMID:21943165
- COMT (catechol-O-methyltransferase): implicated, IAGP PMID:19112571
- IL17A (interleukin 17A): marker, IEP PMID:22342018
- HLA-DQA1 (major histocompatibility complex, class II, DQ alpha 1): implicated, IAGP PMID:16409268
- IL2 (interleukin 2): marker, IEP PMID:22342018

Shown not to apply (6):
- CAT : not implicated, IAGP PMID:23868633
- COMT : not implicated, IAGP PMID:24915010
- CTLA4 : not implicated, IAGP PMID:18200060
- ESR1 : not implicated, IAGP PMID:15381239
- MBL2 : not implicated, IAGP PMID:19416237
- VDR : not implicated, IAGP PMID:22762534

Further genes annotated to more specific terms (1):
- DSTYK (dual serine/threonine and tyrosine protein kinase)
